# DNA strand elongation involved in mitotic DNA replication (GO:1902983)

Organism: Homo sapiens
Source: miEAA, GO Annotations indirect mature

microRNAs (6):
- hsa-miR-186-5p
- hsa-miR-18a-3p
- hsa-miR-19a-3p
- hsa-miR-19b-3p
- hsa-miR-26b-5p
- hsa-miR-7-5p
